Set: mir29a
Species: Homo sapiens
Database: Harmonizome dataset GeneRIF Biological Term Annotations
Description: microRNA 29a. microRNAs (miRNAs) are short (20-24 nt) non-coding RNAs that are involved in post-transcriptional regulation of gene expression in multicellular organisms by affecting both the stability and translation of mRNAs. miRNAs are transcribed by RNA polymerase II as part of capped and polyadenylated primary transcripts (pri-miRNAs) that can be either protein-coding or non-coding. The primary transcript is cleaved by the Drosha ribonuclease III enzyme to produce an approximately 70-nt stem-loop precursor miRNA (pre-miRNA), which is further cleaved by the cytoplasmic Dicer ribonuclease to generate the mature miRNA and antisense miRNA star (miRNA*) products. The mature miRNA is incorporated into a RNA-induced silencing complex (RISC), which recognizes target mRNAs through imperfect base pairing with the miRNA and most commonly results in translational inhibition or destabilization of the target mRNA. The RefSeq represents the predicted microRNA stem-loop. [provided by RefSeq, Sep 2009] (NCBI Entrez Gene Database, 407021)
Set type: biological term
Association: gene-biological term associations from literature-supported statements describing functions of genes
Measurement: association by literature curation

Genes (31):
ALK, COL4A1, COL4A2, FOXO3, KLF4, MCL1, MEG3, MIR135B, MIR141, MIR142, MIR144, MIR17, MIR18A, MIR21, MIR221, MIR222, MIR29A, MIR29C, MIR34B, MIR423, MMP2, NASP, SKI, SLC16A1, SPARC,
TET1, TET2, TET3, TP53, TRAF4, WIF1
